# MP:0003503 decreased activity of thyroid

Organism: Mus musculus
Source: Enrichr library MGI Mammalian Phenotype 2017
Set type: genes associated with a phenotype

Genes (15):
Abca5 Cga Duox2 Ghr Glis3 Hpn Igsf1 Lep Lhx3 Med1 Ncor1 Runx2 Tpo Trhr Tshr
